Gene list: MLN-8054
Species: Homo sapiens
Database: Harmonizome dataset DGIdb Drug Targets 2026
Link: https://dgidb.org/results?searchType=drug&searchTerms=MLN-8054
Set type: drug
Association: protein-drug associations by data aggregation and curation
Measurement: association by data aggregation

Genes (27):
PLK3, AURKA, PAK1, MELK, CSNK2A1, HCK, EPHA2, GRK5, PDPK1, TYRO3, AURKB, PTK2, CHEK2, BLK, LYN, ROS1, CLK4, NTRK3, SRC, LCK, BTK, ABL1, FLT4, FGFR3, FGFR1,
KDR, EGFR
